# pituitary adenylate cyclase activating polypeptide activity

Organism: Mus musculus
Source: Gene Ontology annotations
Aspect: molecular function
Evidence codes: IBA biological aspect of ancestor; IDA direct assay; IEA electronic annotation; ISO sequence orthology

The action characteristic of pituitary adenylate cyclase activating polypeptide, a peptide produced in the hypothalamus that binds to receptors to exert pleiotropic effects including control of neurotransmitter release, vasodilation, bronchodilation, activation of intestinal motility, increase in insulin and histamine secretion, immune modulation, and stimulation of cell proliferation and differentiation.

Genes annotated directly (1):
- Adcyap1 (adenylate cyclase activating polypeptide 1): enables, IDA PMID:9603988; IBA; ISO; IEA

Identifier: GO:0016521
Synonyms: pituitary adenylyl cyclase activating polypeptide activity
Parent terms: is a hormone activity
